Stomachglandular
Rattus norvegicus, miEAA, Published expressed tissue mature

microRNAs (262):
rno-let-7a-1-3p, rno-let-7a-5p, rno-let-7b, rno-let-7b-3p, rno-let-7c-5p, rno-let-7d, rno-let-7d-3p, rno-let-7e, rno-let-7f-5p, rno-let-7i, rno-miR-1-3p, rno-miR-1-5p, rno-miR-100-5p, rno-miR-101a-3p, rno-miR-101b-3p, rno-miR-103-3p, rno-miR-106b-5p, rno-miR-107-3p, rno-miR-10a-5p, rno-miR-10b-5p, rno-miR-1188-3p, rno-miR-1224, rno-miR-1249, rno-miR-125a-3p, rno-miR-125a-5p,
rno-miR-125b-5p, rno-miR-126a-3p, rno-miR-126a-5p, rno-miR-127-3p, rno-miR-128-3p, rno-miR-129-1-3p, rno-miR-129-2-3p, rno-miR-130a-3p, rno-miR-130b-3p, rno-miR-132-3p, rno-miR-133b-3p, rno-miR-133c, rno-miR-134-5p, rno-miR-135a-5p, rno-miR-135b-5p, rno-miR-136-5p, rno-miR-139-3p, rno-miR-140-3p, rno-miR-140-5p, rno-miR-141-3p, rno-miR-142-3p, rno-miR-142-5p, rno-miR-143-3p, rno-miR-145-5p, rno-miR-146a-5p,
rno-miR-146b-5p, rno-miR-148b-3p, rno-miR-150-3p, rno-miR-150-5p, rno-miR-151-5p, rno-miR-152-3p, rno-miR-153-3p, rno-miR-154-5p, rno-miR-15b-3p, rno-miR-15b-5p, rno-miR-16-5p, rno-miR-17-5p, rno-miR-181a-1-3p, rno-miR-181a-5p, rno-miR-181b-5p, rno-miR-181c-5p, rno-miR-181d-5p, rno-miR-182, rno-miR-183-3p, rno-miR-183-5p, rno-miR-184, rno-miR-185-5p, rno-miR-186-5p, rno-miR-188-5p, rno-miR-18a-5p,
rno-miR-190a-3p, rno-miR-190a-5p, rno-miR-191a-3p, rno-miR-192-3p, rno-miR-192-5p, rno-miR-193a-3p, rno-miR-194-3p, rno-miR-194-5p, rno-miR-1949, rno-miR-195-5p, rno-miR-196a-5p, rno-miR-196b-5p, rno-miR-196c-5p, rno-miR-199a-3p, rno-miR-199a-5p, rno-miR-19a-3p, rno-miR-19b-3p, rno-miR-200a-3p, rno-miR-200a-5p, rno-miR-200b-3p, rno-miR-200b-5p, rno-miR-200c-3p, rno-miR-202-3p, rno-miR-203a-3p, rno-miR-204-5p,
rno-miR-205, rno-miR-208a-5p, rno-miR-20a-3p, rno-miR-20a-5p, rno-miR-20b-5p, rno-miR-21-3p, rno-miR-21-5p, rno-miR-210-3p, rno-miR-211-3p, rno-miR-211-5p, rno-miR-212-3p, rno-miR-214-3p, rno-miR-215, rno-miR-218a-5p, rno-miR-219a-5p, rno-miR-22-3p, rno-miR-22-5p, rno-miR-221-3p, rno-miR-222-3p, rno-miR-223-3p, rno-miR-224-5p, rno-miR-23a-3p, rno-miR-23a-5p, rno-miR-23b-3p, rno-miR-24-2-5p,
rno-miR-24-3p, rno-miR-25-3p, rno-miR-26a-5p, rno-miR-26b-3p, rno-miR-26b-5p, rno-miR-27a-3p, rno-miR-27b-3p, rno-miR-28-5p, rno-miR-290, rno-miR-291a-5p, rno-miR-292-5p, rno-miR-296-5p, rno-miR-298-5p, rno-miR-2985, rno-miR-29a-3p, rno-miR-29a-5p, rno-miR-29b-3p, rno-miR-29c-3p, rno-miR-29c-5p, rno-miR-300-5p, rno-miR-301a-3p, rno-miR-3085, rno-miR-30a-3p, rno-miR-30a-5p, rno-miR-30b-3p,
rno-miR-30b-5p, rno-miR-30c-1-3p, rno-miR-30c-2-3p, rno-miR-30c-5p, rno-miR-30d-3p, rno-miR-30d-5p, rno-miR-30e-3p, rno-miR-30e-5p, rno-miR-31a-3p, rno-miR-31a-5p, rno-miR-32-5p, rno-miR-320-3p, rno-miR-322-5p, rno-miR-324-3p, rno-miR-324-5p, rno-miR-326-3p, rno-miR-327, rno-miR-328a-3p, rno-miR-328a-5p, rno-miR-33-3p, rno-miR-33-5p, rno-miR-331-3p, rno-miR-335, rno-miR-337-3p, rno-miR-338-3p,
rno-miR-340-3p, rno-miR-340-5p, rno-miR-341, rno-miR-342-3p, rno-miR-345-3p, rno-miR-345-5p, rno-miR-347, rno-miR-34a-5p, rno-miR-34b-5p, rno-miR-34c-5p, rno-miR-352, rno-miR-3544, rno-miR-3547, rno-miR-3549, rno-miR-3557-3p, rno-miR-3559-5p, rno-miR-3562, rno-miR-3564, rno-miR-3573-3p, rno-miR-3584-5p, rno-miR-3588, rno-miR-3593-3p, rno-miR-361-3p, rno-miR-361-5p, rno-miR-362-3p,
rno-miR-362-5p, rno-miR-365-3p, rno-miR-369-3p, rno-miR-370-3p, rno-miR-374-5p, rno-miR-375-3p, rno-miR-378a-3p, rno-miR-378a-5p, rno-miR-409a-3p, rno-miR-423-5p, rno-miR-425-5p, rno-miR-429, rno-miR-450a-5p, rno-miR-451-5p, rno-miR-455-3p, rno-miR-455-5p, rno-miR-466b-2-3p, rno-miR-466b-3p, rno-miR-466b-5p, rno-miR-483-3p, rno-miR-483-5p, rno-miR-484, rno-miR-494-3p, rno-miR-497-5p, rno-miR-499-5p,
rno-miR-500-3p, rno-miR-505-3p, rno-miR-505-5p, rno-miR-532-3p, rno-miR-532-5p, rno-miR-539-5p, rno-miR-582-3p, rno-miR-582-5p, rno-miR-598-3p, rno-miR-652-3p, rno-miR-652-5p, rno-miR-664-1-5p, rno-miR-664-3p, rno-miR-666-5p, rno-miR-667-3p, rno-miR-672-5p, rno-miR-674-3p, rno-miR-702-3p, rno-miR-760-3p, rno-miR-760-5p, rno-miR-770-3p, rno-miR-7a-1-3p, rno-miR-7a-5p, rno-miR-7b, rno-miR-872-3p,
rno-miR-872-5p, rno-miR-874-3p, rno-miR-877, rno-miR-92a-3p, rno-miR-92b-3p, rno-miR-93-5p, rno-miR-96-5p, rno-miR-98-5p, rno-miR-99a-3p, rno-miR-99a-5p, rno-miR-99b-3p, rno-miR-99b-5p
